Organism: Homo sapiens
Source: Alliance of Genome Resources disease annotations
Evidence codes: IAGP association of genotype and phenotype; IEP expression pattern

Associated genes (10):
- ALB (albumin): marker, IEP PMID:14555823
- APOC3 (apolipoprotein C3): marker, IEP PMID:20797315
- CD163 (CD163 molecule): marker, IEP PMID:25392926; IEP PMID:25789628; IEP PMID:29857122
- HLA-DRB1 (major histocompatibility complex, class II, DR beta 1): implicated, IAGP PMID:25169964
- HLA-DRB5 (major histocompatibility complex, class II, DR beta 5): implicated, IAGP PMID:25169964
- IFNG (interferon gamma): marker, IEP PMID:22613426
- IL2RA (interleukin 2 receptor subunit alpha): marker, IEP PMID:21436245
- IL33 (interleukin 33): marker, IEP PMID:25658420
- IL33R (interleukin 33 receptor): marker, IEP PMID:25658420
- ITGB3 (integrin subunit beta 3): marker, IEP PMID:18419255

Further genes annotated to more specific terms (1):
FOXP3

Disease: Hantavirus hemorrhagic fever with renal syndrome
A viral infectious disease that is a hemorrhagic fever, located in kidney, has material basis in Orthohantavirus dobravaense, Orthohantavirus hantanense, Orthohantavirus puumalaense, or Orthohantavirus seoulense, which are carried and transmitted by rodents. The infection has symptom headache, has symptom fever, has symptom muscle pains, has symptom facial flush, has symptom petechiae, has symptom proteinuria, and has symptom renal failure.
Identifier: DOID:11266
Synonyms: epidemic hemorrhagic fever; hemorrhagic fever renal syndrome; hemorrhagic fever with renal syndrome; hemorrhagic nephroso nephritis; hemorrhagic nephrosonephritis; HFRS
Parent terms: is a syndrome; is a kidney disease; is a Viral Hemorrhagic Fevers; is a Hantavirus Infections
Child terms with annotated genes: Korean hemorrhagic fever (2)
